pulmonary large cell neuroendocrine carcinoma
Homo sapiens, Harmonizome dataset DISEASES Text-mining Gene-Disease Association Evidence Scores

Set type: disease
Association: gene-disease associations from automated text-mining of biomedical literature
Measurement: association by text-mining

Genes (68):
SYP CHGA NCAM1 ENO2 KRT7 KRT20 LCN1 NKX2-1 ASCL1 TTF1 ADGRB3 TP53 VIL1 CNN1 GLE1 SST PDGFRA NTRK2 GRP CDKN2A APOLD1 NNAT SLC2A1 VGF TAGLN
CDX2 TAP1 MET UBE2C MEN1 CALCA NEUROD1 MIB1 PAX9 AFP VEGFD UPK3A USF2 EGFR MYEF2 CRHR2 FDFT1 KRT18 RB1 NAPSA KRT17 ELAVL3 UMPS HK1 NOCT
CDH2 AMACR SALL4 CDH1 KRT5 TRAF3 CALCR E2F1 CYP21A2 SFN ZNF135 HDAC3 HDC FSCN3 FLT4 FSCN2 THRB GP6
